Organism: Mus musculus
Source: miEAA, GO Annotations indirect mature

microRNAs (5):
- mmu-miR-335-3p
- mmu-miR-374b-5p
- mmu-miR-590-3p
- mmu-miR-338-5p
- mmu-miR-340-5p

microRNA set: dermatan sulfate proteoglycan biosynthetic process (GO:0050651)
